Organism: Caenorhabditis elegans
Source: Gene Ontology annotations
Aspect: cellular component
Evidence codes: IBA biological aspect of ancestor

Genes annotated directly (3):
- spg-7 (AFG3-like protein spg-7): part of, IBA
- Y47C4A.1 (AAA_lid_3 domain-containing protein): part of, IBA
- ymel-1 (ATP-dependent zinc metalloprotease YME1 homolog): part of, IBA

GO term: m-AAA complex
Protease complex of the mitochondrial inner membrane that is involved in mitochondrial protein turnover and in processing of proteins imported into mitochondria.
Identifier: GO:0005745
Parent terms: is a inner mitochondrial membrane protein complex; is a peptidase complex
